chemical compound accumulation: absent (sphinganine)
Saccharomyces cerevisiae S288C, Saccharomyces Genome Database phenotype annotations

Parent terms: is a chemical compound accumulation: absent

Genes whose perturbation gives this phenotype (1):
- SUR2 (sphingosine hydroxylase): null, classical genetics, dihydrosphingosine (LCB 18:0;3) is absent in the null mutant PMID:36897280
